# benzoate catabolic process

Organism: Aspergillus nidulans FGSC A4
Source: Gene Ontology annotations
Aspect: biological process
Evidence codes: IMP mutant phenotype

The chemical reactions and pathways resulting in the breakdown of benzoate, the anion of benzoic acid (benzenecarboxylic acid), a fungistatic compound widely used as a food preservative; it is conjugated to glycine in the liver and excreted as hippuric acid.

Genes annotated directly (1):
- ANIA_10950 (cytochrome P450): acts upstream of or within, IMP PMID:11848676

Identifier: GO:0043639
Synonyms: benzoate breakdown; benzoate catabolism; benzoate degradation
Parent terms: is a benzoate metabolic process; is a monocarboxylic acid catabolic process
